Set: GCD7
Organism: Saccharomyces cerevisiae
Source: YeastEnrichr library PPI Hubs BioGRID 2018
Set type: interaction partners of the named gene

Genes (223):
ACT1, ACY3, ADE1, AIMP2, ALA1, ALR1, APE1, APE4, ARG81, ATG17, ATG34, ATRIP, BIRC2, BNA7, BTS1, CAMK2B, CASP6, CAT2, CBS, CCDC155, CCDC33, CCDC36, CCNDBP1, CDC23, CDC8,
CDD1, CEP55, CEP70, CEP76, COG2, COG4, COIL, CPA2, CRM1, CSM1, CTA1, CTT1, CUE5, CUTC, DAL80, DAL82, DCTPP1, DET1, DHH1, DIG1, DIG2, DNAJA3, DNM1, DPH2, DUT1,
DVL2, FAA4, FAM118A, FBF1, FBP1, FCY1, FET3, FKH1, FLAD1, FOL2, FUS1, GCD1, GCD11, GCD2, GCD6, GCD7, GCN3, GCN5, GKAP1, GNMT, GSTA4, GSTZ1, GSY2, HGS, HNRNPC,
HOF1, HOMER3, HOOK1, HPRT1, HSBP1, HSD17B14, HSP104, HUA2, IFA38, ILV1, IST1, JLP1, KLHL12, KRT15, KRT19, KXD1, LOS1, LOT6, LSM3, MAD1L1, MAGEA11, MAGEA12, MAGEA2B, MAPRE3, MARCH10,
MCK1, MCM2, MCO14, MDV1, MED4, MET10, MET18, MET3, MGE1, MID2, MIF, MTUS2, MUK1, MVP1, MX1, NAGK, NECAB2, NMD5, NME1, NRE1, NUDT21, PAK7, PAN3, PBP2, PCBD1,
PDE4DIP, PDE9A, PET18, PEX14, PLSCR3, PPCDC, PRO3, PRTFDC1, PSME3, PST2, PTS, PUF60, RAB3IP, RABAC1, RBBP8, RDR1, REEP6, RIB4, RKI1, RNQ1, RPA135, RPE, RPIA, RSP5, RTG2,
RTN3, RTN4, RVB1, S100B, SAE2, SBP1, SCW4, SEC18, SER33, SFH1, SGF29, SHP1, SIAH1, SNF4, SNO1, SNZ2, SORD, SPB4, SPC29, SPERT, SPRY2, SSN8, SSSCA1, SSX2IP, Stub1,
SUI1, SUI2, SUI3, TCL1A, TDO2, TEKT1, TGL5, THAP1, THG1, THI4, TIF4631, TIF5, TIFA, TOLLIP, TRIM27, TRIM32, TRIM69, TSC22D4, TYR1, UBA4, UBC, UBC8, UBE2I, UBP5, UBXN11,
URA5, URC2, URE2, URK1, VAC14, VAC8, VAM6, VMA8, WDYHV1, WWM1, XIAP, YAP3, YDL144C, YHR112C, YIP3, YJL218W, YOR111W, YOR192C-A, YPL088W, ZBED1, ZBTB7B, ZBTB8A, ZNF212
